GO term: stereocilium
Species: Xenopus tropicalis
Database: Gene Ontology annotations
Description: An actin-based protrusion from the apical surface of auditory and vestibular hair cells and of neuromast cells. These protrusions are supported by a bundle of cross-linked actin filaments (an actin cable), oriented such that the plus (barbed) ends are at the tip of the protrusion, capped by a tip complex which bridges to the plasma. Bundles of stereocilia act as mechanosensory organelles.
Identifier: GO:0032420
Parent terms: is a neuron projection; is a actin-based cell projection; part of stereocilium bundle
Child terms with annotated genes: stereocilium tip (6); stereocilium membrane (4); stereocilium shaft (1); stereocilium base (1)
Aspect: cellular component
Evidence codes: IBA biological aspect of ancestor; IEA electronic annotation

Genes annotated directly (2):
- adgrv1 (adhesion G protein-coupled receptor V1): is active in, IBA
- cib2 (calcium and integrin binding family member 2): located in, IEA | is active in, IBA

Genes annotated directly: located in, IEA (11):
atp8b1, eps8, espn, fchsd2, fscn2, morn4, myo3a, pcdh15, pdzd7, tspear, ush2a

Further genes annotated to more specific terms (7):
- grxcr2 (glutaredoxin, cysteine rich 2)
- myo1c (myosin IC)
- myo3b (myosin 3b)
- ripor2 (RHO family interacting cell polarization regulator 2)
- strc (stereocilin)
- ush1c (USH1 protein network component harmonin)
- whrn (whirlin)
